# cysteine dioxygenase activity (GO:0017172)

Organism: Homo sapiens
Source: miEAA, GO Annotations indirect mature

microRNAs (1):
hsa-miR-124-3p
